TG(20:2n6/o-18:0/20:4(5Z,8Z,11Z,14Z))
Homo sapiens, Harmonizome dataset HMDB Metabolites of Enzymes

Link: http://www.hmdb.ca/metabolites/HMDB53643
Set type: metabolite
Association: protein-metabolite associations by manual literature curation
Measurement: association by literature curation

Genes (34):
PNLIP PNLIPRP1 MTTP APOC3 MOGAT3 SLC27A1 DGAT1 APOA1 MGLL LPL APOB LIPC LIPE APOA5 CPT1B CPT2 PLB1 PNPLA3 CES1 MOGAT2 PNPLA4 CD36 CPT1A P4HB LIPF
DGAT2 CETP LIPA APOA4 LIPG APOE PNLIPRP2 CEL MOGAT1
